# oxidoreductase activity, acting on diphenols and related substances as donors

Organism: Homo sapiens
Source: Harmonizome dataset GO Molecular Function Annotations
Set type: molecular function
Association: gene-molecular function associations from curated gene annotations
Measurement: association by literature curation

Catalysis of an oxidation-reduction (redox) reaction in which a diphenol or related substance acts as a hydrogen or electron donor and reduces a hydrogen or electron acceptor. (Gene Ontology, GO_0016679)

Genes (8):
- UQCR11 (ubiquinol-cytochrome c reductase, complex III subunit XI)
- UQCRH (ubiquinol-cytochrome c reductase hinge protein)
- UQCRQ (ubiquinol-cytochrome c reductase complex III subunit VII)
- UQCRC1 (ubiquinol-cytochrome c reductase core protein 1)
- UQCR10 (ubiquinol-cytochrome c reductase, complex III subunit X)
- CYP1A1 (cytochrome P450 family 1 subfamily A member 1)
- MT-CYB (mitochondrially encoded cytochrome b)
- UQCRFS1 (ubiquinol-cytochrome c reductase, Rieske iron-sulfur polypeptide 1)

Link: http://amigo.geneontology.org/amigo/term/GO:0016679
